microRNA set: eukaryotic translation initiation factor 4F complex
Species: Homo sapiens
Database: miEAA, miRPathDB GO Cellular component mature

microRNAs (4):
- hsa-miR-3126-5p
- hsa-miR-4752
- hsa-miR-6875-5p
- hsa-miR-744-5p
